Organism: Sus scrofa
Source: Gene Ontology annotations
Aspect: biological process
Evidence codes: IBA biological aspect of ancestor; IEA electronic annotation; ISS sequence or structural similarity

Genes annotated directly (4):
- APOE (apolipoprotein E): involved in, IBA; IEA; ISS
- APOA5 (apolipoprotein A5): involved in, IBA
- APOA1 (apolipoprotein A1): involved in, IBA
- NPC2: involved in, ISS; IBA

Genes annotated directly: involved in, IBA; IEA (8):
SOAT2, ABCG1, SCARB1, APOM, ABCA7, ABCG5, APOA4, SOAT1

Genes annotated directly: involved in, IEA (7):
APOC3, STX12, TSKU, ABCA1, ABCA5, ABCG4, NPC1

GO term: cholesterol efflux
The directed movement of cholesterol, cholest-5-en-3-beta-ol, out of a cell or organelle.
Identifier: GO:0033344
Synonyms: cholesterol export
Parent terms: is a cholesterol transport
